Organism: Homo sapiens
Source: MSigDB 2026.2.Hs, KEGG legacy pathways

Members (25):
ALDH1B1, ALDH2, ALDH3A2, ALDH7A1, ALDH9A1, MIOX, UGDH, UGT1A1, UGT1A10, UGT1A3, UGT1A4, UGT1A5, UGT1A6, UGT1A7, UGT1A8, UGT1A9, UGT2A1, UGT2A3, UGT2B10, UGT2B11, UGT2B15, UGT2B17, UGT2B28, UGT2B4, UGT2B7

Gene set: KEGG_ASCORBATE_AND_ALDARATE_METABOLISM
Ascorbate and aldarate metabolism
Exact source: hsa00053
